TUMORAL CALCINOSIS, HYPERPHOSPHATEMIC, FAMILIAL
Homo sapiens, DisGeNET, all sources

UMLS: C1876187
Class: Disease or Syndrome

Score 0.3 or more (3):
GALNT3, KL, FGF23

Score below 0.1, mostly text-mined (6):
- GLUD1 (glutamate dehydrogenase 1)
- CHSY3 (chondroitin sulfate synthase 3)
- IL1A (interleukin 1 alpha)
- IL1B (interleukin 1 beta)
- IL6 (interleukin 6)
- MTG1 (mitochondrial ribosome associated GTPase 1)
